GO term: positive regulation of satellite cell activation involved in skeletal muscle regeneration
Species: Canis lupus familiaris
Database: Gene Ontology annotations
Description: Any process that activates, maintains or increases the frequency, rate or extent of activation of satellite cell involved in skeletal muscle regeneration. The activation of satellite cell is the process that initiates satellite cell division by causing it to move from quiescence to the G1 stage of the cell cycle. The cell swells and there are a number of other small changes. The cells then start to divide. Following cell division the cells will differentiate.
Identifier: GO:0014718
Parent terms: is a regulation of satellite cell activation involved in skeletal muscle regeneration; is a positive regulation of skeletal muscle tissue regeneration; is a positive regulation of cell activation
Regulates: positively regulates satellite cell activation involved in skeletal muscle regeneration
Aspect: biological process
Evidence codes: IEA electronic annotation

Genes annotated directly (1):
- SOX15 (SRY-box transcription factor 15): involved in, IEA
